Set: H3K9me3 CD4+ CD25- Th Primary Cells
Species: Homo sapiens
Database: Enrichr library Epigenomics Roadmap HM ChIP-seq
Set type: genes marked by a histone modification in a cell type, from ChIP-seq
Resource: http://www.roadmapepigenomics.org/

Genes (74):
- ADAM18 (ADAM metallopeptidase domain 18)
- ANKRD34C (ankyrin repeat domain 34C)
- ARHGAP39 (Rho GTPase activating protein 39)
- BIRC8 (baculoviral IAP repeat containing 8)
- BSX (brain specific homeobox)
- CHL1 (cell adhesion molecule L1 like)
- CNTN3 (contactin 3)
- CYYR1 (cysteine and tyrosine rich 1)
- DNAH9 (dynein axonemal heavy chain 9)
- ELFN1 (extracellular leucine rich repeat and fibronectin type III domain containing 1)
- EPHA5 (EPH receptor A5)
- ERC2 (ELKS/RAB6-interacting/CAST family member 2)
- ETV1 (ETS variant transcription factor 1)
- EVC (EvC ciliary complex subunit 1)
- FAAH (fatty acid amide hydrolase)
- FBXO39 (F-box protein 39)
- GRIN3A (glutamate ionotropic receptor NMDA type subunit 3A)
- GRM1 (glutamate metabotropic receptor 1)
- GVINP1 (GTPase, very large interferon inducible pseudogene 1)
- HHEX (hematopoietically expressed homeobox)
- INA (internexin neuronal intermediate filament protein alpha)
- KCNB2 (potassium voltage-gated channel subfamily B member 2)
- KIF2B (kinesin family member 2B)
- LHX1 (LIM homeobox 1)
- LMO3 (LIM domain only 3)
- MEGF10 (multiple EGF like domains 10)
- MEOX2 (mesenchyme homeobox 2)
- MIR196B (microRNA 196b)
- MIR615 (microRNA 615)
- MKRN3 (makorin ring finger protein 3)
- NEUROD1 (neuronal differentiation 1)
- NOL4 (nucleolar protein 4)
- NOS3 (nitric oxide synthase 3)
- NR2F2 (nuclear receptor subfamily 2 group F member 2)
- OR10H3 (olfactory receptor family 10 subfamily H member 3)
- OR10H4 (olfactory receptor family 10 subfamily H member 4)
- OR2AT4 (olfactory receptor family 2 subfamily AT member 4)
- OR5AR1 (olfactory receptor family 5 subfamily AR member 1)
- OR5D18 (olfactory receptor family 5 subfamily D member 18)
- PAPOLB (poly(A) polymerase beta)
- PAX3 (paired box 3)
- PAX5 (paired box 5)
- PAX9 (paired box 9)
- PCDHB1 (protocadherin beta 1)
- PCDHB2 (protocadherin beta 2)
- PCP4L1 (Purkinje cell protein 4 like 1)
- PCSK1 (proprotein convertase subtilisin/kexin type 1)
- PLCE1 (phospholipase C epsilon 1)
- POM121L12 (POM121 transmembrane nucleoporin like 12)
- PRB1 (proline rich protein BstNI subfamily 1)
- PRB2 (proline rich protein BstNI subfamily 2)
- PRB3 (proline rich protein BstNI subfamily 3)
- PRB4 (proline rich protein BstNI subfamily 4)
- PRH1 (proline rich protein HaeIII subfamily 1)
- PRH2 (proline rich protein HaeIII subfamily 2)
- RARB (retinoic acid receptor beta)
- RASEF (RAS and EF-hand domain containing)
- RDH16 (retinol dehydrogenase 16)
- RNF133 (ring finger protein 133)
- SEMA3C (semaphorin 3C)
- SERPINA9 (serpin family A member 9)
- SGCZ (sarcoglycan zeta)
- SNX16 (sorting nexin 16)
- SOX17 (SRY-box transcription factor 17)
- SOX2 (SRY-box transcription factor 2)
- SPHKAP (SPHK1 interactor, AKAP domain containing)
- STAC (SH3 and cysteine rich domain)
- SYCP2L (synaptonemal complex protein 2 like)
- TEAD1 (TEA domain transcription factor 1)
- TNR (tenascin R)
- TRAM1L1 (translocation associated membrane protein 1 like 1)
- USP9Y (ubiquitin specific peptidase 9 Y-linked)
- XIAP (X-linked inhibitor of apoptosis)
- ZNF418 (zinc finger protein 418)
